Transcription factor: ZNF571 (zinc finger protein 571)
Species: Homo sapiens
Database: ChEA3 tissue library, adipose
Content: genes co-expressed with the factor in samples of this tissue

Co-expressed genes (300):
TOGARAM2, ZNF829, C12orf76, C2orf92, CRYBB2P1, TEX9, CTD-2311M21.2, CYB5R4, HTN1, RP11-10O17.1, ANKRD36BP2, OLA1P3, RPAP2, NOPCHAP1, KIF6, FRK, HELB, ZNF670-ZNF695, SHISA9, PGM5P2, SLC27A5, KIAA2012, ZNF519, UNC80, AL023806.1,
CCDC125, CFAP251, NBPF9, CYP3A5, RBM28, ANKRD20A19P, RPS6KA5, ATXN3, MTRFR, FAM228B, MIPOL1, DPY19L2P2, WDPCP, SLC35E3, GLIPR1L2, KYNU, ATP10B, ZNF891, HLA-L, ASB3, FSIP2, ADGRF1, POU5F2, INTU, CCDC30,
GADL1, CCDC144A, ATP9B, RP5-1063M23.3, C4BPB, CTCFL, MRPS17P1, CCDC122, SRRM4, IYD, LINC02898, UTS2B, NEDD4, ZC3H11D, YLPM1, TSPAN10, CA5A, OPRD1, RP11-153M7.3, RP11-455G16.1, LRRC74B, TBC1D32, RP11-526A4.1, ZNF554, KCNJ6,
KPNA5, ZNF774, CYB5R5, NPAP1, RNFT2, REL, RP11-124L9.2, MAB21L3, ZNF273, MCF2L2, FAM241A, CFAP92, CDKL5, KIAA1328, GLB1L3, STK33, ADAMTSL3, TMEM212, AC008072.1, MYLK3, SULT1B1, SPINK9, RASEF, SKINT1L, ZNF470,
HSD17B2, ASTN2, FAM47E, ZNF665, GYG2P1, ZNF675, ANXA13, PEX26, TMEM45A, MORC4, RP11-169L17.3, DCDC1, ABCC9, AKR1B15, HNRNPA1P54, ZNF713, MORN3, SFT2D2, OR7D2, SH2D3A, ORC6, KCNV1, SLC44A3-AS1, INO80C, PATE4,
ZKSCAN3, BLOC1S6, ZNF793, INPP5B, USP6NL, ODF2L, PDE6A, AC156455.2, OPHN1, ACSM2A, ALOX12P2, RP5-1000K24.2, NOS1, TTC34, TNFRSF9, ZNF674, GALR1, ZNF490, SPIRE2, SLFN12L, CYSLTR1, CTD-2521M24.4, FBXL20, EYS, EPB41L4A,
PXYLP1, GPR82, USP8, ZNF562, TBC1D8B, FAM227A, HTRA4, HYKK, WTIP, XRCC2, CHST12, C2orf81, POU2AF1, EBPL, RP11-849H4.2, SLC28A2, SLC6A20, SVOP, CDC20B, ZNF814, CFAP54, FTO, LRP2BP, FAR2P1, TMEM182,
RDH16, ZFP42, C4orf36, CFAP97D1, HTN3, MPV17L, CFAP74, UGT1A1, VPS13B, PRR14L, KIR3DX1, RP11-804M7.1, FGF13, ACBD7, ATAD3C, C12orf60, SRGAP3, NCMAP, SPDYE16, KLRD1, CC2D2A, DLEU1, C2CD3, AK9, DIP2C-AS1,
OR7E94P, PPP2R2B, LIN28A, ORC4, NUTM2D, LRRK1, KLHL33, SSTR2, ANKLE1, MAS1, ALG11, LRAT, CYP4F8, MYOM3, CATSPER2, PPP5D1P, SPECC1, ARHGEF9, SGSM1, IL12RB1, POTEC, RP11-586D19.1, ABHD12B, ERVFRD-1, ANKRD20A3P,
SLC26A8, SPIB, ZNF791, AP005901.1, PARP15, FUT2, KCNA7, RP11-231P20.2, MTCO1P1, ST8SIA5, TCTN1, TRIM73, SFTPB, ADCY2, WFDC1, ZNF765, TCAF2, ZNF620, MYT1L, MBD5, SLCO1A2, ZNF556, PRDM7, C3orf70, HYPK,
ZNF585B, BAZ2B, GSG1, HAMP, GREB1, SPC25, AGBL1, KMT2A, DCAF10, FAM135B, IDO2, ZSCAN30, L2HGDH, PSG2, OR11A1, ABI2, RNF152, ZC3H8, SP100, TPH2, LRRC57, TTC28, NIBAN3, TSSC2, DNAL1,
GSTO2, ZNF493, ZBTB8A, RPL3L, CHRNB4, NHSL2, WHAMMP3, MDS2, DNTTIP2, ATXN2, PRRC2C, TCF23, DNAAF4, SPEF2, PCSK5, RP11-551L14.4, CEACAM22P, SPDYE3, CNKSR3, LRRD1, CDH8, TMEM236, METTL2B, AC012513.4, HHLA1
